Relations of Homo sapiens TRAPPC9 in curated interaction databases, through Pathway Commons

TRAPPC9 interacts with AATK (IntAct/BioGRID) [PMID 35384245]; ACAA1 (IntAct/BioGRID) [PMID 26186194, 28514442, 33961781]; ADI1 (BioGRID) [PMID 33961781]; AMOTL2 (IntAct/BioGRID) [PMID 24255178]; APBA1 (BioGRID) [PMID 33961781]; APP (BioGRID) [PMID 21244100]; ATG9A (BioGRID) [PMID 34369648]; BCL2L14 (IntAct/BioGRID) [PMID 26186194, 28514442, 30833792, 33961781]; BHLHA15 (BioGRID) [PMID 33961781]; BTBD1 (IntAct/BioGRID) [PMID 28514442, 33961781]; CABS1 (IntAct/BioGRID) [PMID 26186194, 28514442, 33961781]; CASTOR2 (BioGRID) [PMID 35831314]; CGA (BioGRID) [PMID 33961781]; CIMAP1D (BioGRID) [PMID 26186194]; CNN2 (BioGRID) [PMID 26186194]; CRTAC1 (IntAct/BioGRID) [PMID 28514442, 33961781]; CRYAB (BioGRID) [PMID 26186194]; EGFR (IntAct/BioGRID) [PMID 35384245]; EZR (IntAct/BioGRID) [PMID 29568061]; FGFR1 (IntAct/BioGRID) [PMID 35384245]; GATA2 (IntAct/BioGRID) [PMID 28514442, 33961781]; GLB1 (IntAct/BioGRID) [PMID 28514442, 33961781]; GRAMD1B (IntAct/BioGRID) [PMID 28514442, 33961781]; HNRNPL (BioGRID) [PMID 28611215]; HOXB6 (BioGRID) [PMID 33961781].
TRAPPC9 interacts with HTATIP2 (BioGRID) [PMID 35831314]; HUNK (BioGRID) [PMID 33961781]; IFITM1 (BioGRID) [PMID 34709727]; IFITM3 (BioGRID) [PMID 34709727]; IGF1R (IntAct/BioGRID) [PMID 35384245]; IKBKB (BioGRID) [PMID 15951441]; INSR (IntAct/BioGRID) [PMID 35384245]; ISCA1 (BioGRID) [PMID 33961781]; KANK4 (IntAct/BioGRID) [PMID 28514442, 33961781]; KCNQ3 (BioGRID) [PMID 33961781]; KCTD3 (IntAct/BioGRID) [PMID 28514442, 33961781]; KIF14 (BioGRID) [PMID 31586073]; KLK5 (BioGRID) [PMID 33961781]; LAMTOR1 (BioGRID) [PMID 34079125]; LGALS3BP (IntAct/BioGRID) [PMID 28514442, 33961781]; MB21D2 (IntAct/BioGRID) [PMID 27173435]; MID1IP1 (BioGRID) [PMID 33961781]; MOV10 (BioGRID) [PMID 22658674]; NACC2 (BioGRID) [PMID 33961781]; NFATC3 (IntAct/BioGRID) [PMID 35140242]; NOTCH1 (IntAct/BioGRID) [PMID 23022380]; NTRK1 (BioGRID) [PMID 25921289]; NXF1 (BioGRID) [PMID 22658674]; PDLIM7 (IntAct/BioGRID) [PMID 27173435]; PTGR3 (BioGRID) [PMID 33961781].
TRAPPC9 interacts with RAB11A (IntAct/BioGRID) [PMID 29568061, 34079125]; RAB30 (IntAct/BioGRID) [PMID 28514442, 33961781]; RAB3IL1 (IntAct/BioGRID) [PMID 27173435]; RAB3IP (IntAct/BioGRID) [PMID 21273506, 27173435]; RAB43 (BioGRID) [PMID 33961781]; RC3H2 (BioGRID) [PMID 30209976]; RNF138 (BioGRID) [PMID 35697692]; RUFY4 (IntAct/BioGRID) [PMID 26186194, 28514442, 33961781]; SART1 (BioGRID) [PMID 33961781]; SLC31A1 (BioGRID) [PMID 33961781]; STMN4 (IntAct/BioGRID) [PMID 28514442, 33961781]; STX6 (BioGRID) [PMID 34079125]; SULT1A2 (IntAct/BioGRID) [PMID 26186194, 28514442, 33961781]; TAFA3 (IntAct/BioGRID) [PMID 28514442, 33961781]; TBC1D14 (IntAct/BioGRID) [PMID 28514442, 33961781]; TESMIN (BioGRID) [PMID 33961781]; TFG (BioGRID) [PMID 35831314]; TGOLN2 (IntAct/BioGRID) [PMID 29568061]; TMEM102 (IntAct/BioGRID) [PMID 27173435]; TOP3B (BioGRID) [PMID 35748872]; TRAPPC1 (IntAct/BioGRID) [PMID 27173435, 28514442, 33961781, 35271311]; TRAPPC10 (IntAct/BioGRID) [PMID 21273506, 21525244, 27173435, 35831314]; TRAPPC12 (BioGRID) [PMID 21525244]; TRAPPC2 (IntAct/BioGRID/HPRD) [PMID 18930054, 21273506, 21525244, 28514442, 33961781, 35271311]; TRAPPC2B (IntAct/BioGRID/HPRD) [PMID 18930054, 21525244, 28514442, 33961781, 35271311].
TRAPPC9 interacts with TRAPPC2L (IntAct/BioGRID) [PMID 21525244, 27173435, 33961781]; TRAPPC3 (IntAct/BioGRID/HPRD) [PMID 18930054, 21273506, 27173435, 35697692, 35831314]; TRAPPC3L (BioGRID) [PMID 21525244]; TRAPPC4 (IntAct/BioGRID) [PMID 21273506, 21525244, 27173435, 35831314]; TRAPPC5 (IntAct/BioGRID) [PMID 28514442, 33961781]; TRAPPC6A (HPRD) [PMID 18930054]; TRAPPC6B (HPRD) [PMID 18930054]; TRAPPC8 (IntAct/BioGRID) [PMID 21525244, 21858081, 35831314]; VIRMA (BioGRID) [PMID 29507755]; VPS35 (BioGRID) [PMID 35831314]; YWHAG (IntAct/BioGRID) [PMID 36931259]; YWHAH (IntAct/BioGRID) [PMID 28514442, 33961781, 36931259]; ZFP36L2 (BioGRID) [PMID 29449217].
TRAPPC9 is in a complex with TRAPPC1 (IntAct/CORUM) [PMID 14681455, 21525244, 24917561, 27066478]; TRAPPC10 (IntAct/CORUM) [PMID 14681455, 21525244, 24917561, 27066478]; TRAPPC11 (CORUM) [PMID 21525244]; TRAPPC12 (CORUM) [PMID 21525244]; TRAPPC13 (IntAct) [PMID 14681455, 24917561, 27066478]; TRAPPC2 (IntAct/CORUM) [PMID 14681455, 21525244, 24917561, 27066478]; TRAPPC2B (IntAct) [PMID 14681455, 24917561, 27066478]; TRAPPC2L (IntAct/CORUM) [PMID 14681455, 21525244, 24917561, 27066478]; TRAPPC3 (IntAct/CORUM) [PMID 14681455, 21525244, 24917561, 27066478]; TRAPPC3L (CORUM) [PMID 21525244]; TRAPPC4 (IntAct/CORUM) [PMID 14681455, 21525244, 24917561, 27066478]; TRAPPC5 (IntAct/CORUM) [PMID 14681455, 21525244, 24917561, 27066478]; TRAPPC6A (CORUM) [PMID 21525244]; TRAPPC6B (IntAct/CORUM) [PMID 14681455, 21525244, 24917561, 27066478]; TRAPPC8 (CORUM) [PMID 21525244].